# abnormal mitotic G1/S phase transition

Organism: Schizosaccharomyces pombe
Source: PomBase single-locus phenotype annotations

A cellular process phenotype in which the G1/S transition of the mitotic cell cycle is abnormal.

Genes whose perturbation gives this phenotype (1):
- dld1 (dihydrolipoamide dehydrogenase Dld1): dld1-T40C(nt) (nucleotide_mutation, Not assayed or wild type, Flow cytometry data) PMID:9366254

Further genes annotated to more specific terms (22):
- cnd2 (condensin complex non-SMC subunit Cnd2)
- hsk1 (Dbf4(Dfp1)-dependent protein kinase Hsk1)
- zfs1 (zinc finger protein)
- cig1 (G1/S-specific B-type cyclin Cig1)
- wee1 (protein kinase Wee1)
- top3 (DNA topoisomerase III)
- cdc23 (MCM-associated protein Mcm10)
- map2 (P-factor pheromone Map2)
- tsc1 (Rheb GAP, hamartin Tsc1)
- prp4 (serine/threonine protein kinase Prp4)
- cdc13 (G2/M B-type cyclin Cdc13)
- cdc2 (cyclin-dependent protein kinase Cdk1/Cdc2)
- cig2 (G1/S-specific B-type cyclin Cig2)
- rad3 (ATR checkpoint kinase Rad3)
- orc5 (origin recognition complex subunit Orc5)
- tsc2 (Rheb GAP, tuberin Tsc2)
- cdt2 (WD repeat protein Cdt2)
- toe1 (protein toe1)
- mrc1 (claspin)
- rum1 (CDK inhibitor Rum1)
- spp2 (DNA primase large subunit Spp2)
- gcn2 (eIF2 alpha kinase Gcn2)

Identifier: FYPO:0000394
Synonyms: abnormal cell cycle progression through the G1/S phase transition; abnormal G1/S phase transition during mitotic cell cycle; abnormal mitotic cell cycle G1/S phase transition; abnormal mitotic G1/S cell cycle phase transition; abnormal mitotic G1/S phase transition during vegetative growth
Parent terms: is a abnormal mitotic cell cycle process
Child terms with annotated genes: mitotic G1/S phase transition delay (17); premature mitotic G1/S phase transition (4); abolished mitotic G1/S phase transition following nitrogen starvation-induced G1 phase arrest (2); mitotic G1/S phase transition at small cell size (2)
